microRNA set: regulation of restriction endodeoxyribonuclease activity (GO:0032072)
Species: Mus musculus
Database: miEAA, GO Annotations indirect mature

microRNAs (6):
- mmu-miR-142a-3p
- mmu-miR-212-3p
- mmu-miR-216a-5p
- mmu-miR-216b-5p
- mmu-miR-290a-5p
- mmu-miR-292a-5p
